GO term: Cdc73/Paf1 complex
Species: Dictyostelium discoideum
Database: Gene Ontology annotations
Description: A multiprotein complex that associates with RNA polymerase II and general RNA polymerase II transcription factor complexes and may be involved in both transcriptional initiation and elongation. In Saccharomyces the complex contains Paf1p, Cdc73p, Ctr9p, Rtf1p, and Leo1p.
Identifier: GO:0016593
Synonyms: Paf1 complex; Paf1p complex
Parent terms: is a transcription elongation factor complex; part of RNA polymerase II, holoenzyme
Aspect: cellular component
Evidence codes: IBA biological aspect of ancestor; IEA electronic annotation

Genes annotated directly (6):
- DDB_G0286523 (hypothetical protein): part of, IBA
- cdc73 (RNA polymerase II complex component): part of, IEA; IBA
- paf1 (RNA polymerase II-associated factor 1): part of, IEA; IBA
- leo1 (RNA polymerase II complex component): part of, IEA; IBA
- ctr9 (RNA polymerase II complex component): part of, IBA
- wdr61 (WD40 repeat-containing protein): part of, IBA
